Gene list: Nocardiosis
Species: Homo sapiens
Database: Enrichr library Rare Diseases AutoRIF ARCHS4 Predictions
Set type: genes associated with a disease
Resource: https://amp.pharm.mssm.edu/geneshot/

Genes (200):
ABCD1, ACSL1, ADAM8, ADGRE2, ADORA2A, AMPD3, ANXA11, AP5B1, APOBR, AQP9, ARAP1, ARHGAP27, ARRB2, BCL3, C1QA, C1QC, C3AR1, C5AR1, CAPG, CASP5, CCR1, CCR5, CCRL2, CD14, CD163,
CD274, CD4, CD40, CD68, CEBPB, CH507-9B2.1, CHMP4B, CHST11, CHST15, CLEC4E, CREG1, CSF1R, CSF2RB, CTSB, CTSD, CTSS, CTSZ, CXCL16, CXCL3, CYBA, CYTH4, DHX58, EFHD2, EHBP1L1, EHD1,
ELF4, ELL, EMILIN2, FCGR2B, FCGRT, FERMT3, FGR, FLVCR2, FMNL1, FTL, GAA, GBP2, GMIP, GNAI2, GPR84, GRAMD1A, GRINA, GRN, HCK, HCLS1, HELZ2, HK3, HLA-A, HLA-B, ICAM1,
IER3, IFI30, IFNGR2, IL10RA, IL17RA, IL1RN, IL6R, IRAK2, IRF5, ITGAM, ITGAX, LACTB, LAMP1, LAPTM5, LGALS9, LILRA6, LILRB1, LILRB2, LILRB3, LILRB4, LILRB5, LITAF, LRRC25, LYN, MAN2B1,
MAP2K3, MAPKAPK2, METRNL, MGAT1, MMP19, MMP9, MOB3C, MSC, MX2, MYD88, MYO1G, MYO9B, NADK, NCF1, NCF1B, NCF1C, NCF2, NCF4, NFKB1, NFKB2, NFKBIE, NINJ1, NOD2, NPL, NUCB1,
OGFR, OSCAR, PARP10, PFKFB3, PIK3AP1, PIK3R5, PILRA, PIM3, PLAUR, PLEKHM2, PLEKHO1, PLEKHO2, PPM1M, PPP1R18, PRKCD, PSAP, PTAFR, PTPN1, RAB20, RAB35, RAB7B, RAPGEF1, RELB, RHOG, RIN3,
RNF19B, RPS6KA1, RXRA, SBNO2, SECTM1, SH3BP1, SIGLEC1, SIGLEC9, SIRPA, SLAMF7, SLC15A3, SLC2A6, SLC43A2, SMAP2, SOCS3, SOD2, SPHK1, SPI1, SQOR, SRC, STAB1, STAT5A, STAT6, STK40, STX11,
STXBP2, TAP1, TBXAS1, TCIRG1, THEMIS2, TICAM1, TLR2, TLR8, TMBIM1, TMEM127, TNFAIP2, TNFRSF14, TNFRSF1A, TNFRSF1B, TNIP1, TOM1, TRAF1, TRIM25, TYMP, TYROBP, UNC93B1, VASP, VAV1, WAS, ZC3H12A
